Hyperbilirubinemia, Hereditary
Homo sapiens, Harmonizome dataset DisGeNET Gene-Disease Associations

Link: https://www.disgenet.org/browser/0/1/0/C0020435
Set type: disease
Association: gene-disease associations curated from genetic association studies
Measurement: genetic association by data aggregation from genome-wide association and other genetic association studies

Genes (8):
ABCC2, ABCC3, ALAS2, BCL2, CALB1, F7, HMBS, HMGB1
